Relations of Homo sapiens NFYB in curated interaction databases, through Pathway Commons

NFYB interacts with ABCA7 (HPRD) [PMID 9442396]; AGTRAP (IntAct/BioGRID) [PMID 25416956]; BRD3 (BioGRID) [PMID 30554943]; C1QBP (HPRD) [PMID 15243141]; CAPZB (BioGRID) [PMID 35271311]; CCK (IntAct) [PMID 32814053]; CCNA1 (BioGRID) [PMID 21930790]; CCNA2 (BioGRID) [PMID 12857729]; CCNE1 (BioGRID) [PMID 12857729]; CDC25C (BioGRID) [PMID 21930790]; CDK1 (BioGRID) [PMID 21930790]; CDK2 (BioGRID) [PMID 12857729]; CEBPZ (BioGRID/HPRD) [PMID 11306579]; CIITA (HPRD) [PMID 11003667]; CNTN2 (HPRD) [PMID 9032250]; CORO1B (BioGRID) [PMID 26344197]; CREB1 (BioGRID) [PMID 23671189]; CREBBP (BioGRID) [PMID 20072153]; CTNNB1 (BioGRID) [PMID 35831314]; DRAP1 (IntAct/BioGRID) [PMID 16189514, 25416956]; EIF4A1 (BioGRID) [PMID 26344197]; ELF1 (HPRD) [PMID 9668064]; EP300 (BioGRID/HPRD) [PMID 9799238, 10075648, 15454570]; ERP44 (BioGRID) [PMID 35831314]; GRB2 (IntAct/BioGRID) [PMID 20936779].
NFYB interacts with HDAC1 (BioGRID) [PMID 20072153]; HMGA1 (HPRD) [PMID 9388234]; HMGA2 (BioGRID) [PMID 35831314]; JUP (BioGRID) [PMID 35831314]; KAT2B (BioGRID) [PMID 15454570]; LAGE3 (BioGRID) [PMID 26344197]; LAMP2 (IntAct) [PMID 32814053]; LYN (BioGRID) [PMID 23503679]; MAOB (IntAct/BioGRID) [PMID 21988832]; MEOX2 (BioGRID) [PMID 32296183]; MYC (BIND/BioGRID/HPRD) [PMID 11282029]; NFATC2 (BioGRID) [PMID 27637333]; NFYA (IntAct/BioGRID/HPRD) [PMID 8051128, 8754798, 9660784, 12857729, 15243141, 15831478 and 8 more]; NFYC (BIND/IntAct/BioGRID/HPRD) [PMID 8524312, 8754798, 9388234, 9660784, 12401788, 20936779 and 9 more]; NPM1 (BioGRID) [PMID 35831314]; NR3C1 (BioGRID) [PMID 31182584]; OSGEP (BioGRID) [PMID 26344197]; PARP1 (BioGRID) [PMID 35831314]; POLE4 (IntAct/BioGRID) [PMID 21516116, 25416956, 32296183]; POLR2H (BioGRID) [PMID 35831314]; POU3F2 (BioGRID) [PMID 11311976]; PRKDC (BioGRID) [PMID 35831314]; RARA (BioGRID) [PMID 35831314]; RPS12 (BioGRID) [PMID 35831314]; SH3GLB1 (IntAct) [PMID 32814053].
NFYB interacts with SMYD3 (IntAct/BioGRID) [PMID 21988832]; SP1 (BioGRID/HPRD) [PMID 11022037, 20072153]; STAT3 (BioGRID) [PMID 35831314]; SUB1 (HPRD) [PMID 9660784]; TAF11 (BioGRID) [PMID 11689552]; TAF12 (BioGRID) [PMID 11689552]; TAF6 (BioGRID) [PMID 11689552]; TBP (BioGRID) [PMID 9153318]; TOP1 (BioGRID) [PMID 35831314]; TP53 (IntAct/BioGRID/HPRD) [PMID 15831478, 16959611, 23734815]; TP73 (BioGRID/HPRD) [PMID 12167641, 15454570]; XBP1 (BioGRID) [PMID 31387940]; XRCC5 (BioGRID) [PMID 35831314]; XRCC6 (BioGRID) [PMID 35831314]; YBX1 (HPRD) [PMID 7651426].
NFYB is in a complex with C1QBP (CORUM) [PMID 15243141]; NFYA (IntAct/CORUM) [PMID 14681455, 15243141]; NFYC (IntAct/CORUM) [PMID 14681455, 15243141].